# hsa-miR-937-3p

Organism: Homo sapiens
Source: DIANA-TarBase v9

Targets supported by HITS-CLIP (16):
ACTG1 ANKRD17 CALM2 CCT7 COPB2 CPSF4 CUL3 EML2 HNRNPF HOMEZ HSP90AB1 KRT8 NR6A1 SEPHS2 SUCO ZHX3

Targets supported by HITS-CLIP, PAR-CLIP (1):
SLC25A6

Targets supported by PAR-CLIP (55):
- APLP2 (amyloid beta precursor like protein 2)
- CRTAP (cartilage associated protein)
- ACTN1 (actinin alpha 1)
- DYNC1H1 (dynein cytoplasmic 1 heavy chain 1)
- MAZ (MYC associated zinc finger protein)
- ACTB (actin beta)
- POLR2A (RNA polymerase II subunit A)
- PSMD4 (proteasome 26S subunit ubiquitin receptor, non-ATPase 4)
- GIGYF2 (GRB10 interacting GYF protein 2)
- GRK6 (G protein-coupled receptor kinase 6)
- TXNL1 (thioredoxin like 1)
- LUZP1 (leucine zipper protein 1)
- HIF1A (hypoxia inducible factor 1 subunit alpha)
- GSPT1 (G1 to S phase transition 1)
- ENSG00000260836
- PCNX1 (pecanex 1)
- SRRM2 (serine/arginine repetitive matrix 2)
- ERBB3 (erb-b2 receptor tyrosine kinase 3)
- LDLR (low density lipoprotein receptor)
- POLR3F (RNA polymerase III subunit F)
- VEGFA (vascular endothelial growth factor A)
- RPS11 (ribosomal protein S11)
- AGRN (agrin)
- CPT1A (carnitine palmitoyltransferase 1A)
- NUCB1 (nucleobindin 1)
- SRF (serum response factor)
- ITPR3 (inositol 1,4,5-trisphosphate receptor type 3)
- RNF114 (ring finger protein 114)
- P4HB (prolyl 4-hydroxylase subunit beta)
- ZNF142 (zinc finger protein 142)
- TMEM121 (transmembrane protein 121)
- MAP4K4 (mitogen-activated protein kinase kinase kinase kinase 4)
- HEATR5A (HEAT repeat containing 5A)
- AEBP2 (AE binding protein 2)
- CAV2 (caveolin 2)
- MTA1 (metastasis associated 1)
- SEPTIN6 (septin 6)
- CCNB1IP1 (cyclin B1 interacting protein 1)
- DDX39B (DExD-box helicase 39B)
- MYH14 (myosin heavy chain 14)
- AKAP8 (A-kinase anchoring protein 8)
- RPS24 (ribosomal protein S24)
- QARS1 (glutaminyl-tRNA synthetase 1)
- COQ9 (coenzyme Q9)
- COPE (coat protein complex I subunit epsilon)
- EHD4 (EH domain containing 4)
- SMARCC1 (SWI/SNF related BAF chromatin remodeling complex subunit C1)
- CAPRIN1 (cell cycle associated protein 1)
- ARHGAP29 (Rho GTPase activating protein 29)
- WAC (WW domain containing adaptor with coiled-coil)
- EPHA2 (EPH receptor A2)
- HDLBP (high density lipoprotein binding protein)
- MAX (MYC associated transcriptional regulator X)
- EIF3A (eukaryotic translation initiation factor 3 subunit A)
- TLE3 (TLE family member 3, transcriptional corepressor)
